# eukaryotic translation initiation factor 3 complex

Organism: Schizosaccharomyces pombe
Source: Gene Ontology annotations
Aspect: cellular component
Evidence codes: IBA biological aspect of ancestor; IDA direct assay; IEA electronic annotation; IPI physical interaction

A complex of several polypeptides that plays at least two important roles in protein synthesis: First, eIF3 binds to the 40S ribosome and facilitates loading of the Met-tRNA/eIF2.GTP ternary complex to form the 43S preinitiation complex. Subsequently, eIF3 apparently assists eIF4 in recruiting mRNAs to the 43S complex. The eIF3 complex contains five conserved core subunits, and may contain several additional proteins; the non-core subunits are thought to mediate association of the complex with specific sets of mRNAs.

Genes annotated directly (11):
- int6 (translation initiation factor): part of, IDA PMID:11134033; IEA
- moe1 (translation initiation factor eIF3d): part of, IEA; IBA
- sum1 (translation initiation factor eIF3i): part of, IDA PMID:11134033; IPI with int6 PMID:12006658; IEA
- tif301 (translation initiation factor eIF3 core subunit a): part of, IDA PMID:11134033; IEA
- tif302 (translation initiation factor eIF3 core subunit b): part of, IDA PMID:11134033; IEA; IBA
- tif303 (translation initiation factor eIF3 core subunit c): part of, IEA; IBA
- tif306 (translation initiation factor eIF3f): part of, IDA PMID:15904532; IEA
- tif307 (translation initiation factor eIF3 core subunit g): part of, IDA PMID:11134033; IEA; IBA
- tif308 (translation initiation factor eIF3h (p40)): part of, IDA PMID:19061185; IEA; IBA
- tif310 (translation initiation factor eIF3j (p35)): part of, IDA PMID:19818717; IEA; IBA
- tif313 (translation initiation factor eIF3m): part of, IDA PMID:15904532; IEA; IBA

Identifier: GO:0005852
Synonyms: eIF-3; eIF3
Parent terms: is a protein-containing complex; part of cytoplasm
Child terms with annotated genes: eukaryotic translation initiation factor 3 complex, eIF3e (8); eukaryotic translation initiation factor 3 complex, eIF3m (9)
